cataract 21 multiple types
Homo sapiens, Rat Genome Database disease ontology annotations

A cataract that has material basis in heterozygous mutation in the MAF gene on chromosome 16q23.

Identifier: DOID:0110256
Synonyms: cataract 21 multiple types, with or without microcornea; CCA4; congenital cataract, cerulean type, 4; CTRCT21; pulverulent cataract, juvenile-onset
Parent terms: is a autosomal dominant disease; is a cataract
Evidence codes: EXP inferred from experiment; IAGP association of genotype and phenotype; ISS sequence or structural similarity

Genes annotated directly (1):
- MAF (MAF bZIP transcription factor): EXP from CTD; IAGP from ClinVar; IAGP from OMIM; 5 more
